Organism: Mus musculus
Source: miEAA, miRTarBase mature

microRNAs (2):
- mmu-let-7b-5p
- mmu-miR-7b-5p

microRNA set: Dync1i2
